myotube cell development
Rattus norvegicus, Gene Ontology annotations

The process aimed at the progression of a myotube cell over time, from initial commitment of the cell to a specific fate, to the fully functional differentiated cell. Myotubes are multinucleated cells that are formed when proliferating myoblasts exit the cell cycle, differentiate and fuse.

Identifier: GO:0014904
Parent terms: is a striated muscle cell development; part of myotube differentiation
Child terms with annotated genes: myotube cell development involved in skeletal muscle regeneration (1); skeletal muscle fiber development (33)
Aspect: biological process
Evidence codes: ISO sequence orthology

Genes annotated directly (2):
- Myod1 (myogenic differentiation 1): involved in, ISO
- Igf1 (insulin-like growth factor 1): involved in, ISO

Genes annotated directly: acts upstream of or within, ISO (6):
Nfatc2, Trim63, Nfatc3, Smyd3, Dmd, Dcaf8

Further genes annotated to more specific terms (32):
- Acta1 (actin, alpha 1, skeletal muscle)
- Ark2n (arkadia (RNF111) N-terminal like PKA signaling regulator 2N)
- Bin3 (bridging integrator 3)
- Cacna1s (calcium voltage-gated channel subunit alpha1 S)
- Cav2 (caveolin 2)
- Cntnap1 (contactin associated protein 1)
- Cntnap2 (contactin associated protein 2)
- Col6a1 (collagen type VI alpha 1 chain)
- Dner (delta/notch-like EGF repeat containing)
- Gpx1 (glutathione peroxidase 1)
- Homer1 (homer scaffold protein 1)
- Kel (Kell metallo-endopeptidase (Kell blood group))
- Klhl40 (kelch-like family member 40)
- Large1 (LARGE xylosyl- and glucuronyltransferase 1)
- Lmod3 (leiomodin 3)
- Myog (myogenin)
- Myorg (myogenesis regulating glycosidase)
- P2rx2 (purinergic receptor P2X 2)
- Plec (plectin)
- Pmp22 (peripheral myelin protein 22)
- Ppp3ca (protein phosphatase 3 catalytic subunit alpha)
- Ppp3cb (protein phosphatase 3 catalytic subunit beta)
- Rcan1 (regulator of calcineurin 1)
- Ryr1 (ryanodine receptor 1)
- Selenon (selenoprotein N)
- Ski (Ski proto-oncogene)
- Smo (smoothened, frizzled class receptor)
- Spg11 (SPG11 vesicle trafficking associated, spatacsin)
- Stac3 (SH3 and cysteine rich domain 3)
- Tmem182 (transmembrane protein 182)
- Wnt10b (Wnt family member 10B)
- Xk (X-linked Kx blood group antigen, Kell and VPS13A binding protein)
